Transcription factor: SNIP1 (Smad nuclear interacting protein 1)
Species: Homo sapiens
Database: TFLink, small- and large-scale evidence

Targets (663):
AARS2, ABCA1, ABCD4, ACACA, ACTB, ACTR6, ACVR1, ACVR2A, ADPRM, ADPRS, ADRM1, AGFG1, AHDC1, AIMP2, AK9, AKAP9, ALG13, ANKMY2, ANKRD46, ANKZF1, ANP32B, ANXA2, AP1S2, AP3B2, APTX,
ARHGAP17, ARHGEF1, ARID2, ARK2N, ARL14EP, ARL2BP, ARPC1A, ARRDC3, ARVCF, ASB6, ASH2L, ATG101, ATG9A, ATL2, ATOSB, ATP5MC2, ATP5MJ, ATP6V1D, ATXN3, AXL, B9D1, BBIP1, BCL7B, BCS1L, BFAR,
BMP4, BRD7, BRIX1, BRSK2, BRWD3, BTK, BYSL, BZW2, C11orf96, C14orf119, C15orf40, C18orf54, CACYBP, CAMK1, CASP9, CCDC59, CCDC9, CCDC90B, CCND1, CCT7, CDCA8, CDIPT, CDKL5, CDKN2A, CDKN2C,
CELF3, CELSR2, CELSR3, CENPBD1P, CEP120, CEP57L1, CERS2, CERS6, CFAP73, CGN, CHP1, CHPF2, CIB1, CILK1, CIPC, CISD1, CIT, CLASP1, CLK3, CLNS1A, CMIP, CNOT12, CNOT8, CNST, CNTRL,
COA1, COA7, COG8, COL1A1, COMMD10, COMMD5, COPA, COPS4, COPS7A, COPS8, COPS9, COQ2, COX7A2, CPD, CREB3, CRLF1, CRTAP, CSH2, CTDSP1, CTTNBP2, CUEDC2, CYTH2, DAAM1, DAZAP2, DBP,
DDB1, DDX18, DDX46, DDX51, DEF8, DEPDC5, DET1, DHX8, DIDO1, DMPK, DMTN, DNAI4, DNAJB1, DNAJB11, DNAJC16, DNAJC7, DPH7, DRC2, DUSP12, DUSP3, DYSF, EBF1, ECH1, EEF1AKMT2, EFCAB14,
EGR1, EGR2, EIF1, EIF2S1, EIF3G, EIF5A, EIF5B, EIF6, ELAC2, EN2, ENDOG, ENHO, EPB41L5, ERCC1, ERH, ERRFI1, ESYT1, ETF1, ETHE1, ETV6, EXD1, F11R, FAM133B, FAM13C, FAM228B,
FAM89A, FAM89B, FBRS, FBRSL1, FBXL5, FIG4, FIRRM, FIS1, FJX1, FLNC, FLT1, FNIP1, FNTA, FOXO3, FRS3, FUNDC1, FZD9, G6PD, GABBR1, GAPDH, GCDH, GCFC2, GDPGP1, GFRA1, GFUS,
GGA1, GH2, GLI1, GLI4, GLO1, GLUD1, GLUD2, GMEB1, GNAS, GOLPH3, GOSR1, GOT2, GPATCH4, GPR35, GSN, GSS, HARS1, HARS2, HBEGF, HDAC6, HDLBP, HECTD1, HECW1, HES2, HIBCH,
HIF1AN, HNRNPAB, HNRNPD, HNRNPK, HOOK2, HROB, HYAL2, IBA57, IER2, IER5, IFT46, IKBKG, ILK, IMMT, IMP4, INCA1, ING2, IRF1, JAGN1, JRK, KATNBL1, KBTBD8, KDM1A, KDM3B, KIF1C,
KIFC2, KMT2A, LARP1, LBHD1, LGALS3BP, LLGL1, LMNA, LPXN, LRRC47, LRRC59, LRRC8B, LSR, MACROD1, MADCAM1, MAGEA4, MAGI1, MAPK7, MARS1, MCIDAS, MDC1, MDM4, MDP1, MEAF6, MECR, MED13L,
MED20, MED4, MEF2D, MEGF8, MEGF9, MEIS2, MEPCE, METAP2, METTL18, METTL25, MGAT4A, MGME1, MIB2, MIPEP, MIR1915HG, MIR9-1HG, MIS18BP1, MNT, MOSPD1, MPHOSPH6, MPP2, MRPL12, MRPL14, MRPS10, MRPS2,
MRPS31, MRPS33, MRTFA, MTERF1, MTURN, MYC, NAV2, NCBP1, NCBP3, NCOR2, NCSTN, NDUFB7, NECAP2, NEK4, NHP2, NIP7, NKIRAS2, NLE1, NOC4L, NOL7, NPC1, NPW, NR2C1, NRG3, NRP1,
NUCLEOLIN, NUP160, NXT2, OSBPL7, OTUD7A, PAICS, PAK4, PARD3B, PARL, PARN, PARS2, PAXBP1, PCBP1, PCBP2, PCMTD2, PCNP, PCYOX1, PEX1, PEX12, PEX5, PFDN5, PGBD1, PGBD2, PIANP, PIERCE1,
PIGO, PIK3R1, PIK3R4, PISD, PITPNA, PLBD1, PMS2, PNPLA6, POLG2, POLQ, POLR1H, POLR2A, POLR2C, POLR2J, POLR2J3, POLR3C, POM121C, POMGNT2, POMZP3, PPAT, PPIA, PPIL6, PPM1L, PPP1R7, PPP2R3B,
PPP3R1, PPT1, PRADC1, PRICKLE4, PROS1, PRPF18, PRPSAP1, PSCA, PSMB1, PSMB3, PSMB7, PSMD1, PSMD6, PTCH1, PTMA, PTTG1IP, R3HCC1, RAB11FIP1, RAB2A, RAB2B, RAB3A, RAB40C, RAB6A, RABGGTA, RAD1,
RAG1, RANBP1, RANBP9, RASGRP1, RASGRP2, RBM17, RBM25, RBM45, RBM48, RCAN1, REEP4, REX1BD, RFWD3, RINT1, RMC1, RNF115, RNF216, RNF227, RNFT1, RNFT2, RNPS1, RO60, RPL10, RPL11, RPL18,
RPL30, RPL31, RPL36, RPL36A, RPL36A-HNRNPH2, RPL37A, RPL7L1, RPS14, RPS17, RPS2, RPS20, RPS27L, RPS3A, RPS7, RPS8, RPS9, RRN3, RRP8, RTBDN, RWDD3, S100A10, SAAL1, SAMD4B, SATB2, SCAMP3,
SCAND3, SCO1, SCYL3, SDHD, SDR42E1, SEC14L1, SEC24A, SEH1L, SEM1, SEMA4C, SEPHS1, SEPTIN1, SEPTIN2, SERGEF, SESN1, SETD7, SETD9, SF3A3, SF3B6, SH2B1, SH3GL1, SHKBP1, SHLD2, SHOC2, SIN3A,
SLC25A10, SLC27A1, SLC27A3, SLC30A6, SLC35A1, SLC39A9, SLC45A1, SLC60A1, SLC6A6, SLC9A1, SLC9A8, SMARCD1, SMIM12, SMPD2, SNAP47, SNRPD1, SNRPE, SNX15, SNX5, SOCS2, SOD2, SOX21, SPHK2, SPIDR, SPRYD7,
SPTBN1, SRP68, SRRM3, SSBP4, SSRP1, STAG2, STARD6, STK31, STK35, STKLD1, STOML2, STT3A, STX10, SUGT1, SURF4, SYS1, SYS1-DBNDD2, TAB1, TAF10, TAF1B, TBC1D12, TBCCD1, TBP, TBPL1, TBX18,
TCF25, TCF4, TFB2M, THG1L, THOC1, THOC5, TIMM10, TIMM8B, TINF2, TKFC, TLN1, TMED4, TMEM267, TMEM63B, TMEM97, TNPO2, TNRC18, TOMM22, TOX4, TP53I13, TRAF4, TRAF6, TRAM1, TRIM36, TRIM41,
TRIM52, TRIM7, TRIO, TRIP11, TRMT2A, TSTD2, TTC5, TUFM, TUFT1, TWSG1, TXNDC9, TXNL1, TYW1B, UBAC2, UBE2J2, UBE2Q2, UBE2Q2P16, UBE2Z, UBXN6, UCHL5, UGGT1, UPK3BL1, UPP2, UQCC3, UQCR11,
UQCRC2, USP40, UST, VAPA, VASP, VAV2, VMA22, VPS4A, VRTN, WDR6, WDR7, WDR75, WNT11, WTAP, WWTR1, XRCC3, XRN1, XTBD1, YBX1, YLPM1, YPEL1, YTHDF2, ZBED8L, ZBTB4, ZC3H10,
ZCCHC24, ZCCHC4, ZCWPW1, ZFP3, ZFP62, ZFP91, ZFP91-CNTF, ZFTRAF1, ZFYVE21, ZIC2, ZKSCAN1, ZKSCAN3, ZKSCAN4, ZKSCAN5, ZKSCAN8, ZNF142, ZNF148, ZNF16, ZNF19, ZNF197, ZNF202, ZNF23, ZNF250, ZNF251, ZNF3,
ZNF311, ZNF35, ZNF394, ZNF398, ZNF425, ZNF44, ZNF445, ZNF48, ZNF496, ZNF501, ZNF502, ZNF554, ZNF572, ZNF594, ZNF598, ZNF619, ZNF621, ZNF623, ZNF629, ZNF670, ZNF670-ZNF695, ZNF672, ZNF687, ZNF692, ZNF696,
ZNF7, ZNF707, ZNF768, ZNF787, ZNF789, ZSCAN12, ZSCAN16, ZSCAN21, ZSCAN23, ZSCAN25, ZSCAN26, ZSCAN30, ZSCAN9
